Organism: Homo sapiens
Source: ChEA3 tissue library, cervix
Content: genes co-expressed with the factor in samples of this tissue

Co-expressed genes (300):
SIX2, TEAD4, SOX12, DDX54, DRD4, NR2F6, RNF44, AC112497.1, ZNF628, PEMT, CCNO, CBX8, ALG3, SETD1A, CDR2L, CTU1, PDXP, AC068134.10, INO80E, RTL8A, POMGNT2, MCAT, CCER2, PLPPR2, UBE2O,
OTX1, DNAAF5, PELP1, MIF, PYCR1, B4GALT3, ISL2, TRAP1, ZNRF2P1, IRX3, ABCD1, UBTF, SOX18, MLF2, REPIN1, ZNF579, TLX3, AMH, ZNF296, VKORC1, DNAJA3, ATP6V0C, ZNF768, ENTREP3, RAB40C,
CDC34, FBXL16, MCRIP2P1, QRICH1, TTLL12, B4GALT2, SAC3D1, RNF220, SNRNP70, CBX2, HEY2, AC006011.4, ENDOG, EIF3B, MRPS34, HSD17B1P1, AKT1S1, HOXC9, TMUB1, SAMD1, CBX4, HOXC6, ZNF777, U2AF2, GRINA,
NR1H2, ATN1, MSLNL, ZNF653, WBP2, RP11-80H5.5, HOXC13, TCF3, LLNLR-304A6.2, AGAP3, ADAMTSL5, CCDC137, IQSEC2, TUFM, SRM, SH2B2, FAM174C, CRTC2, MAP1S, IMPDH1, MEF2B, PTBP1, USF2, PPAN-P2RY11, CDKN2A,
DDX41, CDIP1, KRTAP5-1, UBE2M, KCNQ4, DLX4, FBRSL1, MCIDAS, PTMS, C6orf136, UBQLN4, EFNA2, ZNF865, EMD, STX10, MNX1, UBQLN4P1, ANKRD13B, ZG16B, RP13-128O4.3, HYAL3, CLPTM1, CHERP, METTL26, PIH1D1,
TAB1, CCDC124, MRPL4, PDF, GNG13, ORAI1, ITPKA, AC005077.14, CCDC166, TMEM109, RPL8, NFKBIL1, TESC, PIERCE1, FRAT2, PTPN23, RNF187, MPV17L2, EMC6, GORASP1, PPAN, BORCS6, GALR2, UCN, CSNK1G2,
ADM5, ZNF384, PCGF2, FSCN1, C1QL1, NHLH1, SDF2L1, AUP1, IDH3G, FOXO6, PNKD, PRR7, BSG, ANO8, MAP2K7, RRP9, LMAN2, PFN1, FKBP8, DAZAP1, GRIN2D, SLC25A39, IRX5, ELK1, RP11-5A19.5,
LRRC61, HCN2, RTN4R, SLC25A6, RNF126, SRRT, PRR12, G6PD, DDA1, TESK1, SF3A2, BARX1, EXOSC5, RAB11B, LRP5, SCAF1, TSR3, SAP25, ARRDC2, MAP3K10, DPH2, MED25, MBOAT7, GADD45GIP1, TAF6,
PIK3R2, NICOL1, INO80B, AKAP8, DOHH, ATP5MF-PTCD1, FLOT2, RTN4RL2, FBXL14, SCARB1, PARP3, CITED2, SAMD10, FAM222A, MBD6, LAGE3, EXOSC4, PEX14, GET3, CCDC102A, CHKB-CPT1B, PEX5, USP21, LTBR, CARM1,
CCDC107, SLC2A4RG, P2RY11, MMP15, NPRL3, RTL8C, SDHAF1, MRPL34, UNK, MON1A, NCLN, NUP62, ZNF580, MEN1, UBL4A, RAVER1, PPP5C, MYDGF, FIZ1, PRKCSH, WBP11, TMEM147, CCDC86, GDI1, NHERF1,
ASPHD1, GNMT, SGTA, AKAP1, WBP1LP2, CTRL, HSPBP1, TTC9B, TCAP, FXR2, CLDND2, SLC25A22, NRGN, PRR14, CNOT3, PRICKLE3, NT5DC2, CYBA, ATG9A, HAUS7, SELENOO, C19orf73, RAB5C, PODXL2, KRI1,
POLD2, POLDIP3, KIAA2013, CD320, CNNM3, PPME1, BBLN, UBAP2L, SCYL1, TMEM9, SCAP, DLX2, TRIP10, UBALD1, POU3F2, NOC4L, GSK3A, MRPL12, FURIN, ZDHHC3, CCNP, RAD23A, FGFRL1, FARSA, ZMIZ2

Transcription factor: ZIC2 (Zic family zinc finger 2)
